Relations of Homo sapiens HS6ST2 in MSigDB transcription factor motif sets, through Pathway Commons

HS6ST2 has its expression controlled by ATF2; ATF3; CEBPA; E2F1; E4F1; ESRRA; FOXO4; HLF; IRF7; JUN; LEF1; MEF2A; NFE2; NFIL3; NR2F2; POU2F1; SREBF1.